Relations of Homo sapiens FAM178B in curated interaction databases, through Pathway Commons

FAM178B interacts with LRSAM1 (IntAct/BioGRID/HPRD) [PMID 16169070]; ZNF598 (IntAct) [PMID 16169070].